Gene set: COL4A2-AS1
Species: Homo sapiens
Database: Enrichr library lncHUB lncRNA Co-Expression
Set type: genes whose expression correlates most with the named gene across public RNA-seq samples
Resource: https://amp.pharm.mssm.edu/lnchub/

Genes (100):
PLVAP, PECAM1, ADAMTS7, LAMB2, ACTA2, PLXND1, PDGFRB, THY1, HSPG2, SMTN, ENG, RASL12, EMILIN1, MSRB3, PCDH12, DCHS1, ADGRA2, EHD2, PDGFB, ARHGEF15, TPM1, COL4A1, NRP1, HEYL, NID2,
CD93, DIPK2B, COL6A2, EXOC3L1, ITGA5, TGFB1I1, PDLIM7, LOXL2, PEAR1, CACNA1C, FBLIM1, ITGA1, ITGB1, ADGRL4, PRKG1, IGFBP7, DYSF, LRRC32, BGN, GPR4, COL15A1, KIRREL1, CLEC14A, SYDE1, ECSCR,
CAVIN3, TMEM255B, CDH5, SLC19A1, ADAMTS4, TMEM204, ANGPT2, VWF, EDNRA, CALHM5, BCL6B, CAVIN1, ILK, FLNA, VCL, CDH13, EFEMP2, TBXA2R, DLL4, COL4A2, FERMT2, SYNPO, FILIP1L, HYAL2, AFAP1L1,
CALD1, BMP1, FLT4, DOCK6, PXDN, MCAM, GJC1, NID1, KANK2, LAMC1, JPH2, NOTCH4, GIPC3, ACTN1, SERPINH1, TSPAN18, LAMA4, COLGALT1, TIE1, ROBO4, LHFPL6, OLFML2B, RHOJ, COL18A1, LDLRAD2
